GOBP_MATURATION_OF_LSU_RRNA
Mus musculus, MSigDB 2026.2.Mm, GO biological process

maturation of LSU-rRNA

Exact source: GO:0000470

Members (31):
Bop1, Ddx18, Ddx54, Ddx55, Eif6, Ftsj3, Gtpbp4, Las1l, Mak16, Nol9, Nop2, Npm1, Nsa2, Pak1ip1, Pes1, Ppan, Rbm34, Rpf1, Rpf2, Rpl35, Rpl37, Rpl7, Rpl7a, Rpl7l1, Rrp15,
Trmt112, Tsr2, Urb1, Wdr12, Znhit3, Znhit6
